Leishmania Carbamoyl-phosphate synthase (Leishm CPS)
Therapeutic Target Database, discontinued target

Gene: Leishm CPS
Synonyms: Carbamoyl-phosphate synthase, putative
Class: Carbon-nitrogen ligase
Function: Catalyses the formation of carbamoyl phosphate from L-glutamine, bicarbonate, and 2 moles of MgATP. 

Drugs by highest clinical status
Discontinued in Phase 3: Acivicin (inhibitor)
